Organism: Gallus gallus
Source: Gene Ontology annotations
Aspect: cellular component
Evidence codes: IBA biological aspect of ancestor; IEA electronic annotation

Genes annotated directly (1):
- MACO1 (macoilin 1): is active in, IBA | located in, IEA

Genes annotated directly: located in, IEA (7):
- TMEM97 (transmembrane protein 97)
- ZC3H12A (zinc finger CCCH-type containing 12A)
- PIGA (phosphatidylinositol glycan anchor biosynthesis class A)
- PLOD1 (procollagen-lysine, 2-oxoglutarate 5-dioxygenase 1)
- PI4KB (phosphatidylinositol 4-kinase beta)
- CCDC47 (coiled-coil domain containing 47)
- SUCO (SUN domain containing ossification factor)

Further genes annotated to more specific terms (9):
SRPRB SEC61A1 ARL6IP1 SEC63 ALG5 SEC61A2 SRPRA RPL27 SEC61B

GO term: rough endoplasmic reticulum membrane
The lipid bilayer surrounding the rough endoplasmic reticulum.
Identifier: GO:0030867
Synonyms: RER membrane; rough ER membrane
Parent terms: is a endoplasmic reticulum membrane; is a bounding membrane of organelle; part of rough endoplasmic reticulum
Child terms with annotated genes: signal recognition particle receptor complex (2); endoplasmic reticulum Sec complex (1); translocon complex (4); cytoplasmic side of rough endoplasmic reticulum membrane (2)
